Organism: Caenorhabditis elegans
Source: Alliance of Genome Resources curated wild-type expression

Genes expressed here (1):
- lin-12 (lin-12/Notch intracellular domain): (Nematoda Life Stage, in situ reporter) PMID:24512688

Further genes annotated to more specific terms (1):
- sem-2 (Transcription factor sem-2)

Structure: M.vrpaapa
Identifier: WBbt:0008532
Parent terms: is a post-embryonic cell
Child terms with annotated genes: M.vrpaapa nucleus (1)
